ZNF407 (zinc finger protein 407)
Homo sapiens, ChEA3, Enrichr query co-occurrence library

Content: the 300 genes that most often appear with the factor in gene lists submitted for enrichment analysis

Co-occurring genes (298):
NCOA3, VPS13B, LCOR, CHD9, CHD6, HHAT, KMT2C, NIPBL, UTRN, ZBTB20, SETBP1, AKAP13, PXDN, SNX29, LRIG1, LPP, ARID1B, ZFHX3, SYNE1, JMJD1C, CREBBP, ANK3, AURKB, ITPR2, DDR2,
RORA, AHNAK, DST, DPYD, PDPK1, TRIO, EGR1, USP34, SMG1, ARID5B, PSD3, SMARCA2, PIGU, NF1, NAV2, HERC1, CHD7, KANK1, KLF12, ROBO1, ANKRD11, REV3L, ATXN1, PDE4D, CELSR1,
DIAPH3, CAMTA1, RERE, MACF1, WDR7, SVIL, VPS13D, DYNC1H1, NEDD4L, ARID1A, WNK1, PRKCA, BIRC6, FRYL, CHD2, SETD2, MYCBP2, FRMD4A, ERC1, ATRX, DOCK4, TNRC6B, TCF12, HELZ, MCC,
EP300, TANC2, DOCK10, SERPINB8, DOCK1, KMT2A, ITPR1, DHX8, GNPDA1, ASH1L, RPS6KA2, NBEA, SRCAP, TRPS1, SLC8A1, PRKCE, TCF7L2, TET2, MBNL1, AUTS2, CDK6, TNS3, ASCC3, PIK3R1, ZNF236,
PRRC2C, CELF2, PTPRJ, BAZ2B, MBD5, MED13L, IGF1R, SIPA1L2, MYH9, PLPPR3, KNL1, MELTF, ASAP1, SYNE2, PITRM1, NCOR1, FOXN3, LRBA, WDFY3, FOXP1, SBF2, RNF213, CMIP, PARD3B, NFIA,
SPEN, PDE4DIP, RAPGEF2, WWOX, LGALS12, BBX, FLNB, MGAM, APC, SMAD3, DPYSL2, MAST4, DOCK9, RUNX1, MYOF, AGAP1, HDAC4, TRAF3, AKAP9, POLR1G, KAT6A, PMEPA1, GLI3, KCNMA1, TRRAP,
HOOK3, UBR5, FNDC3B, CADPS2, SASH1, RREB1, LMO7, GIGYF2, CREB5, AAK1, RPTOR, HDAC9, ZMIZ1, BLTP1, MAML3, PTPRD, NOL6, SORBS2, UBR3, INSL6, BPTF, ASXL2, PTPN18, POLR1B, BRCA2,
ARHGAP42, MYO9A, CEP192, SPTBN1, FER, FANCA, NCOR2, HNRNPU, ATP11A, RAPGEF6, POLR2A, ABLIM1, NCOA2, PRKCSH, CUX1, HERC2, PTPRG, ANKRD12, NCKAP5, EPRS1, ZEB2, DLEC1, ASTN2, HIVEP2, ADGRV1,
LNPEP, CNKSR3, NRG1, EFNA2, BCL2, KIF26B, RANBP2, NR3C1, EGFR, TCF20, DLGAP5, RALGAPA2, SDK1, CDK14, HOOK2, NFAT5, VPS13C, HUWE1, NRXN3, ROBO2, RFX3, DENND1B, MEF2C, DOCK5, DYRK1A,
CDC42BPA, PLCB1, SCAPER, USP9X, ATXN7, PRKDC, DHX15, UBR4, TNRC6A, SAMD4A, AGO2, CFLAR, ZNF292, MED13, BACH2, HOOK1, KMT2E, TEAD1, DYNC2H1, MYC, ITM2C, NOL10, CEP350, EPC2, CSMD1,
CNOT1, TAOK1, VPS13A, CTDSP2, TTN, FMN1, ZMYND8, MECOM, TRIM33, ARHGAP24, FAT1, MCPH1, EIF4G3, PCDHGA5, ZNF516, CLOCK, EXOC6B, SON, CACNA1C, DMD, NIN, DAAM1, DIP2C, DIP2B, QKI,
MDN1, AFF1, ITGB1, BCL11A, CTNND2, SORBS1, DMXL1, ALMS1, DISC1, SRGAP1, YLPM1, CBLB, PTPRM, SEMA5A, GLI2, MACROD2, PKN1, THOC2, MPRIP, NSD1, NRIP1, NRXN1, ANK2
